Disease: Decreased motor nerve conduction velocity
Species: Homo sapiens
Database: DisGeNET, all sources
UMLS: C1858729
Class: Finding

Score 0.1 to 0.3 (41):
AARS1, DYNC1H1, TYMP, EGR2, FXN, GJB1, HK1, HSPB1, LMNA, MPZ, NEFL, PMP22, POLG, RAB7A, MTMR2, CTDP1, LITAF, FIG4, MFN2, SLC12A6, SIGMAR1, CCT5, SETX, KIF1B, SACS,
RRM2B, DCAF8, GDAP1, JPH1, GJC2, PLEKHG5, PRX, REEP1, SH3TC2, FBXO38, SBF2, MED25, HYCC1, LRSAM1, FGD4, NALCN
